Organism: Homo sapiens
Source: miEAA, miRTarBase mature

microRNAs (39):
hsa-let-7a-2-3p, hsa-let-7b-5p, hsa-let-7c-3p, hsa-let-7g-3p, hsa-miR-124-3p, hsa-miR-1246, hsa-miR-1255a, hsa-miR-1255b-5p, hsa-miR-1297, hsa-miR-200a-5p, hsa-miR-200b-5p, hsa-miR-26a-5p, hsa-miR-26b-5p, hsa-miR-302a-5p, hsa-miR-4269, hsa-miR-4465, hsa-miR-4511, hsa-miR-493-5p, hsa-miR-513c-5p, hsa-miR-514b-5p, hsa-miR-548a-3p, hsa-miR-548ae-3p, hsa-miR-548ah-3p, hsa-miR-548aj-3p, hsa-miR-548am-3p,
hsa-miR-548aq-3p, hsa-miR-548ar-3p, hsa-miR-548az-3p, hsa-miR-548e-3p, hsa-miR-548f-3p, hsa-miR-548j-3p, hsa-miR-548x-3p, hsa-miR-5697, hsa-miR-574-3p, hsa-miR-6077, hsa-miR-6715b-5p, hsa-miR-6744-5p, hsa-miR-6847-3p, hsa-miR-7-5p

microRNA set: CKS2
